# negative regulation of vascular endothelial growth factor production

Organism: Danio rerio
Source: Gene Ontology annotations
Aspect: biological process
Evidence codes: IDA direct assay; IEA electronic annotation; IMP mutant phenotype

Any process that stops, prevents or reduces the frequency, rate or extent of vascular endothelial growth factor production.

Genes annotated directly (1):
- sars1 (seryl-tRNA synthetase 1): involved in, IMP PMID:19423848; IDA PMID:24940000; IEA

Identifier: GO:1904046
Synonyms: down regulation of vascular endothelial growth factor production; down regulation of VEGF production; down-regulation of vascular endothelial growth factor production; down-regulation of VEGF production; downregulation of vascular endothelial growth factor production; downregulation of VEGF production
Parent terms: is a negative regulation of cytokine production; is a regulation of vascular endothelial growth factor production
Regulates: negatively regulates vascular endothelial growth factor production
